# decreased activity of mitochondrial respiratory chain

Organism: Homo sapiens
Source: Harmonizome dataset HPO Gene-Disease Associations
Set type: phenotype
Association: gene-phenotype associations by mapping disease genes to disease phenotypes
Measurement: association by data aggregation

Decreased activity of the mitochondrial respiratory chain. (Human Phenotype Ontology, HP_0008972)

Genes (12):
EARS2, ISCU, BOLA3, DGUOK, TK2, TSFM, NFU1, GFER, ATP5F1E, SUCLA2, SDHA, SDHAF1

Link: http://compbio.charite.de/hpoweb/showterm?id=HP:0008972
